Set: PMC4395341-pgen.1005111.s013.pdf-1-CEBPB CEBPB
Species: Homo sapiens
Database: Enrichr library Rummagene transcription factors
Study: PMC4395341
Set type: gene sets mined from supplementary tables of open-access papers
Resource: https://rummagene.com/

Genes (31):
BATF, CHD2, CTCF, E2F1, E2F6, EGR1, FOSL2, FOXA2, GATA1, GATA3, HNF4A, HNF4G, JUND, MAFF, MAX, MEF2A, MXI1, NFYA, POU2F2, REST, SETDB1, SIX5, SMARCB1, SMARCC1, TAF7,
TBP, USF1, USF2, YY1, ZBTB7A, ZNF143
